Rattus fuscipes: curated Gene Ontology annotations
Source: UniProt-GOA
Evidence codes: ISS sequence or structural similarity

chromosome (cellular component, GO:0005694)
- Prm2 (Protamine-2): located in, ISS

nucleus (cellular component, GO:0005634)
- Prm2: located in, ISS

spermatogenesis (biological process, GO:0007283)
- Prm2: involved in, ISS
